MAVS (Homo sapiens): relations recorded in curated interaction databases

MAVS interacts with ABCD3 (BioGRID) [PMID 32877691]; ABL1 (IntAct/BioGRID) [PMID 19914245, 28141795]; ACBD5 (BioGRID) [PMID 32877691, 34079125]; ADGRF3 (BioGRID) [PMID 33961781]; ADSL (BioGRID) [PMID 32877691]; AFG3L2 (BioGRID) [PMID 32877691]; AIFM1 (IntAct/BioGRID) [PMID 29568061, 34079125]; AKAP1 (BioGRID) [PMID 32877691, 34079125]; AMFR (BioGRID) [PMID 24285545]; ARFRP1 (BioGRID) [PMID 35844135]; ARL1 (BioGRID) [PMID 35844135]; ARL10 (BioGRID) [PMID 35844135]; ARL5A (BioGRID) [PMID 35844135]; ARL5B (BioGRID) [PMID 35844135]; ARL8B (BioGRID) [PMID 35844135]; ARMCX2 (BioGRID) [PMID 32877691]; ATG12 (IntAct/DIP/BioGRID) [PMID 17709747, 22749352]; ATG5 (IntAct/DIP/BioGRID) [PMID 17709747, 22749352]; AVPR2 (BioGRID) [PMID 33961781]; BAG2 (BioGRID) [PMID 33961781]; BAG6 (IntAct/BioGRID) [PMID 21903422, 32877691, 35543156, 36045679]; BCL2L13 (BioGRID) [PMID 32877691]; BIRC2 (BioGRID) [PMID 20097753]; BIRC3 (BioGRID) [PMID 20097753]; BZW2 (IntAct/BioGRID) [PMID 28514442, 33961781].
MAVS interacts with C1QBP (IntAct/DIP) [PMID 19164550]; C9orf72 (BioGRID) [PMID 32877691]; CALCOCO2 (IntAct/BioGRID) [PMID 21903422, 31304625, 33577621]; CALR (IntAct) [PMID 32814053]; CCDC50 (BioGRID) [PMID 32612200]; CCNF (BioGRID) [PMID 36114006]; CDC42 (BioGRID) [PMID 31871319]; CDCA3 (BioGRID) [PMID 32877691]; CDH1 (IntAct/BioGRID) [PMID 25468996, 32814053]; CFTR (IntAct) [PMID 36012204]; CHRNA9 (BioGRID) [PMID 26186194]; CHUK (IntAct) [PMID 16177806]; CISD1 (BioGRID) [PMID 32877691]; CISD3 (BioGRID) [PMID 27499296]; CNTN1 (BioGRID) [PMID 35171955]; COA3 (IntAct) [PMID 23260140]; COPS6 (BioGRID) [PMID 30410068]; COQ9 (BioGRID) [PMID 27499296]; COX14 (IntAct/BioGRID) [PMID 29568061]; CSNK1E (BioGRID) [PMID 26928339]; CYLD (IntAct/BioGRID/HPRD) [PMID 18636086, 30410068]; DDX39A (BioGRID) [PMID 32393512]; DDX3X (IntAct/BioGRID) [PMID 20127681, 27980081]; DHRS9 (IntAct/BioGRID) [PMID 26186194, 28514442]; DHX16 (BioGRID) [PMID 35263596].
MAVS interacts with DIABLO (BioGRID) [PMID 32877691]; DLST (IntAct) [PMID 32814053]; DNAH17 (BioGRID) [PMID 33961781]; DNM1L (BioGRID) [PMID 32877691]; DNM2 (BioGRID) [PMID 33961781]; DUT (BioGRID) [PMID 33582548]; DYNC1LI1 (BioGRID) [PMID 28718761]; DYNC1LI2 (BioGRID) [PMID 28718761]; ECSIT (BioGRID) [PMID 22588174]; EIF2AK2 (BioGRID) [PMID 22022264, 24659800]; EIF3H (BioGRID) [PMID 30410068]; ESR2 (BioGRID) [PMID 29509190]; EXD2 (BioGRID) [PMID 32877691]; FADD (BIND/BioGRID) [PMID 16127453]; FAF2 (BioGRID) [PMID 32877691]; FBXL4 (BioGRID) [PMID 32877691]; FBXO32 (BioGRID) [PMID 29142217]; FGFR3 (IntAct/BioGRID) [PMID 35384245]; FHIP2B (IntAct/BioGRID) [PMID 34882091]; FIS1 (BioGRID) [PMID 32877691]; FKBP8 (BioGRID) [PMID 30267576, 32877691]; FLOT2 (BioGRID) [PMID 22939629]; GCGR (BioGRID) [PMID 33961781]; GK (BioGRID) [PMID 32877691]; GNB1 (BioGRID) [PMID 35733260].
MAVS interacts with GPR17 (BioGRID) [PMID 33961781]; H2AP (BioGRID) [PMID 33961781]; HAX1 (BioGRID) [PMID 32877691]; HEATR3 (BioGRID) [PMID 33961781]; HECTD3 (IntAct/BioGRID) [PMID 21903422]; HERC2 (BioGRID) [PMID 25476789]; HSCB (IntAct/BioGRID) [PMID 28380382]; HSD3B7 (BioGRID) [PMID 34079125]; HSPA1A (BioGRID) [PMID 32687490]; HSPA1B (BioGRID) [PMID 32687490]; HSPA2 (BioGRID) [PMID 33961781]; HSPA7 (BioGRID) [PMID 32687490]; HSPA8 (IntAct/BioGRID) [PMID 28514442, 33961781]; HSPA9 (IntAct/BioGRID) [PMID 28514442, 33961781]; HSPBP1 (BioGRID) [PMID 33961781]; HTRA2 (IntAct/BioGRID) [PMID 31617661]; IFIH1 (BIND/IntAct/DIP/BioGRID) [PMID 16127453, 17600090, 19416887, 19881509, 21903422, 22301138 and 6 more]; IFIT1 (BioGRID) [PMID 32877691]; IFIT3 (BioGRID) [PMID 21813773]; IKBKB (IntAct/BioGRID) [PMID 16177806, 21782231, 25636800]; IKBKE (IntAct/BioGRID/HPRD) [PMID 16177806, 18636086, 19153231, 19380491, 21200404, 21903422 and 6 more]; IKBKG (IntAct/BioGRID) [PMID 20161788, 21903422, 23028469, 24379373]; INSC (BioGRID) [PMID 33961781]; IRF3 (IntAct/BioGRID/HPRD) [PMID 16153868, 21782231, 21903422, 22908223, 24379373, 25636800]; IRF5 (IntAct/BioGRID) [PMID 21903422].
MAVS interacts with IRF7 (BioGRID/HPRD) [PMID 16153868]; ITCH (BioGRID) [PMID 19881509, 27736772, 35820905]; JOSD2 (BioGRID) [PMID 30410068]; KCNIP3 (IntAct/BioGRID) [PMID 25416956]; KCTD10 (BioGRID) [PMID 31280863]; KPTN (IntAct/BioGRID) [PMID 26186194, 28514442, 33961781]; KRR1 (BioGRID) [PMID 16127453]; LY86 (BioGRID) [PMID 33961781]; MAP1LC3A (IntAct/BioGRID) [PMID 28141795, 31304625, 37219487]; MAP3K7 (BioGRID/HPRD) [PMID 16153868]; MAP4K1 (BioGRID) [PMID 34908452]; MAPRE1 (BioGRID) [PMID 34079125]; MARCHF1 (BioGRID) [PMID 32606244]; MARCHF5 (BioGRID) [PMID 21625535, 32877691, 34964862]; MARCKS (BioGRID) [PMID 34079125]; MCCC1 (BioGRID) [PMID 27629939]; MFF (BioGRID) [PMID 32877691]; MFN1 (IntAct/BioGRID) [PMID 20019757, 20661427]; MFN2 (BioGRID) [PMID 20661427, 32877691]; MGST3 (IntAct/BioGRID) [PMID 29568061]; MIB2 (BioGRID) [PMID 25142606]; MIGA1 (BioGRID) [PMID 32877691]; MTCH1 (BioGRID) [PMID 32877691]; MTCH2 (BioGRID) [PMID 32877691]; MTX2 (BioGRID) [PMID 32877691].
MAVS interacts with MUL1 (BioGRID) [PMID 23399697]; MYO19 (BioGRID) [PMID 32877691]; N4BP3 (BioGRID) [PMID 34880843]; NAA40 (BioGRID) [PMID 33916271]; NACC1 (BioGRID) [PMID 31235549]; NBR1 (BioGRID) [PMID 33577621]; NDFIP1 (BioGRID) [PMID 23087404]; NEK7 (IntAct) [PMID 32814053]; NFKBIA (BioGRID) [PMID 25636800]; NLRP3 (IntAct/DIP) [PMID 23582325, 26494172]; NLRX1 (IntAct/DIP/BioGRID) [PMID 18200010, 28542569, 35733260]; NUP155 (BioGRID) [PMID 34079125]; NUP35 (BioGRID) [PMID 24927568]; NUP43 (BioGRID) [PMID 26912792]; NXPE2 (BioGRID) [PMID 33961781]; OAS3 (IntAct/BioGRID) [PMID 21903422]; OCIAD1 (BioGRID) [PMID 32877691]; OPA1 (BioGRID) [PMID 32877691, 35733260]; OPTN (BioGRID) [PMID 31723608, 33577621]; OTUB1 (BioGRID) [PMID 19996094]; OTUB2 (BioGRID) [PMID 19996094]; OTUD4 (BioGRID) [PMID 30410068]; OTUD7B (BioGRID) [PMID 30410068]; PCBP1 (BioGRID) [PMID 35733260]; PCBP2 (IntAct/BioGRID) [PMID 19881509, 25135833].
MAVS interacts with PDCL (BioGRID) [PMID 32877691]; PDS5A (IntAct/BioGRID) [PMID 21903422]; PEX14 (BioGRID) [PMID 32877691, 34079125]; PEX3 (BioGRID) [PMID 34079125]; PEX5 (BioGRID) [PMID 32877691]; PGAM5 (IntAct) [PMID 32433485]; PHB2 (BioGRID) [PMID 34079125]; PIPSL (BioGRID) [PMID 33961781]; PLAAT4 (BioGRID) [PMID 19734229, 21200404, 21203974, 27312109]; PLGRKT (IntAct/BioGRID) [PMID 29568061]; PLK1 (IntAct/BioGRID) [PMID 28514442, 30267576, 32877691, 33961781, 35733260]; PML (BioGRID) [PMID 34795231]; PPIA (BioGRID) [PMID 28594325]; PPP6C (BioGRID) [PMID 29053956]; PRKACA (BioGRID) [PMID 28934360]; PRKACB (BioGRID) [PMID 28934360]; PRKAR2A (BioGRID) [PMID 32877691]; PRKAR2B (BioGRID) [PMID 32877691]; PRKN (BioGRID) [PMID 27348524]; PSMA7 (BioGRID) [PMID 19734229]; PSMC3 (IntAct/BioGRID) [PMID 26186194, 28514442]; PSMD14 (BioGRID) [PMID 32476569]; PTPN1 (BioGRID) [PMID 32877691]; PTRH2 (BioGRID) [PMID 29568061]; PXMP2 (BioGRID) [PMID 34079125].
MAVS interacts with RAB11A (BioGRID) [PMID 34079125, 37232246]; RAB25 (BioGRID) [PMID 37232246]; RAB35 (BioGRID) [PMID 34079125]; RAB3B (BioGRID) [PMID 34079125]; RAB4A (BioGRID) [PMID 34079125, 37232246]; RAB5A (BioGRID) [PMID 34079125]; RAB5C (BioGRID) [PMID 34079125]; RAB6B (IntAct/BioGRID) [PMID 28514442]; RAB7A (BioGRID) [PMID 34432599]; RAB9A (BioGRID) [PMID 34079125]; RAC2 (BioGRID) [PMID 31871319]; RAC3 (BioGRID) [PMID 31871319]; RACK1 (BioGRID) [PMID 30527812]; RALBP1 (BIND) [PMID 16127453]; REC8 (BioGRID) [PMID 35107381]; RHOA (BioGRID) [PMID 31871319]; RHOD (BioGRID) [PMID 31871319]; RHOG (BioGRID) [PMID 31871319]; RHOH (BioGRID) [PMID 31871319]; RHOT2 (BioGRID) [PMID 32877691]; RIGI (BIND/IntAct/DIP/BioGRID/HPRD) [PMID 16127453, 16153868, 16177806, 16585524, 17190814, 17709747 and 35 more]; RIPK2 (IntAct/BioGRID) [PMID 21903422]; RMDN3 (BioGRID) [PMID 32877691]; RND2 (BioGRID) [PMID 31871319]; RNF114 (BioGRID) [PMID 28625874].
MAVS interacts with RNF115 (BioGRID) [PMID 33139700]; RNF125 (IntAct/DIP) [PMID 17460044]; RNF146 (BioGRID) [PMID 35733260]; RNF166 (BioGRID) [PMID 26456228]; RNF31 (BioGRID) [PMID 27348524]; RNF34 (BioGRID) [PMID 31304625]; RNF5 (BioGRID) [PMID 20483786, 33577621, 35107381]; RPL35A (BioGRID) [PMID 33961781]; RPS27A (DIP) [PMID 17460044]; RUVBL1 (BioGRID) [PMID 35733260]; SAMM50 (BioGRID) [PMID 32877691]; SAR1A (BioGRID) [PMID 35844135]; SAR1B (BioGRID) [PMID 35844135]; SBK2 (IntAct/BioGRID) [PMID 32707033]; SCO1 (IntAct/BioGRID) [PMID 29568061]; SERINC5 (BioGRID) [PMID 34520227]; SFXN1 (IntAct/BioGRID) [PMID 29568061, 34079125]; SGTA (BioGRID) [PMID 35543156]; SH3GLB2 (BioGRID) [PMID 32877691]; SLC25A12 (IntAct) [PMID 31767682]; SLC25A46 (BioGRID) [PMID 32877691]; SLC25A51 (BioGRID) [PMID 32877691]; SLC39A12 (IntAct/BioGRID) [PMID 28514442, 33961781]; SLC7A1 (IntAct/BioGRID) [PMID 28514442, 33961781]; SMCR8 (BioGRID) [PMID 32877691].
MAVS interacts with SMURF1 (BioGRID) [PMID 23087404, 35820905]; SMURF2 (BioGRID) [PMID 24729608]; SNX8 (IntAct) [PMID 33110251]; SOD1 (IntAct/BioGRID) [PMID 28514442, 33961781]; SOX9 (BioGRID) [PMID 35103914]; SPPL2B (IntAct/BioGRID) [PMID 28514442, 33961781]; SQSTM1 (BioGRID) [PMID 31304625, 32612200, 33577621]; SRC (BioGRID) [PMID 19419966]; STAT1 (IntAct/BioGRID) [PMID 21903422]; STAT6 (IntAct) [PMID 22000020]; STING1 (IntAct/DIP/BioGRID) [PMID 18724357, 19416887, 20080758, 22000020, 22312431, 22908223 and 3 more]; STK26 (BioGRID) [PMID 35820905]; TACR3 (BioGRID) [PMID 33961781]; TAGLN (IntAct) [PMID 32774160]; TAX1BP1 (BioGRID) [PMID 27736772]; TBK1 (IntAct/DIP/BioGRID/HPRD) [PMID 16153868, 18636086, 19416887, 21782231, 21813773, 21903422 and 14 more]; TDRKH (BioGRID) [PMID 32877691, 33961781]; TGFBR2 (IntAct) [PMID 32814053]; TICAM1 (BioGRID/HPRD) [PMID 16153868]; TIMM29 (BioGRID) [PMID 32877691]; TKFC (DIP) [PMID 17600090]; TLR1 (IntAct/BioGRID) [PMID 28514442]; TMEM169 (BioGRID) [PMID 33961781]; TNKS (BioGRID) [PMID 35733260]; TNKS2 (BioGRID) [PMID 35733260].
MAVS interacts with TOMM20 (IntAct/BioGRID) [PMID 29568061]; TOMM22 (IntAct/BioGRID) [PMID 29568061]; TOMM70 (IntAct/BioGRID) [PMID 20628368, 33913550]; TP53 (BioGRID) [PMID 31968249]; TRABD (BioGRID) [PMID 32877691]; TRAF1 (BioGRID) [PMID 26221961]; TRAF2 (IntAct/BioGRID) [PMID 16153868, 21516116, 21782231, 21903422, 26221961, 27348524 and 12 more]; TRAF3 (IntAct/DIP/BioGRID) [PMID 16858409, 19419966, 19893624, 20080758, 21200404, 21844353 and 27 more]; TRAF3IP3 (BioGRID) [PMID 31390091]; TRAF5 (BioGRID) [PMID 20161788, 26221961, 27348524, 31390091, 31806368, 36045679]; TRAF6 (IntAct/DIP/BioGRID/HPRD) [PMID 16153868, 20080758, 21782231, 21903422, 22908223, 23545497 and 10 more]; TRIM14 (BioGRID) [PMID 24379373, 29053956]; TRIM21 (BioGRID) [PMID 29743353]; TRIM25 (BioGRID) [PMID 27992402, 28594325]; TRIM31 (BioGRID) [PMID 27992402, 31304625, 32511263, 34016972, 34239064]; TRIM40 (BioGRID) [PMID 29117565]; TRIM67 (BioGRID) [PMID 36215168]; TSPAN6 (BioGRID) [PMID 22908223]; UBA52 (DIP) [PMID 17460044]; UBB (DIP) [PMID 17460044]; UBC (IntAct/DIP) [PMID 17460044]; UBE4A (IntAct/BioGRID) [PMID 21903422]; UBQLN2 (BioGRID) [PMID 33277362]; UBXN1 (BioGRID) [PMID 23545497]; UBXN4 (BioGRID) [PMID 32877691].
MAVS interacts with USP12 (BioGRID) [PMID 30410068]; USP18 (BioGRID) [PMID 34016972]; USP19 (BioGRID) [PMID 30410068]; USP2 (BioGRID) [PMID 30410068]; USP22 (BioGRID) [PMID 30410068]; USP25 (BioGRID) [PMID 35171955]; USP28 (BioGRID) [PMID 30410068]; USP29 (BioGRID) [PMID 30410068]; USP30 (BioGRID) [PMID 32877691]; USP35 (BioGRID) [PMID 30410068, 36357379]; USP4 (BioGRID) [PMID 30410068]; USP46 (BioGRID) [PMID 30410068]; VAC14 (IntAct/BioGRID) [PMID 28514442, 33961781]; VDAC1 (IntAct) [PMID 21782231]; VIPR2 (IntAct/BioGRID) [PMID 28514442]; VPS13D (BioGRID) [PMID 32877691]; WDR41 (BioGRID) [PMID 32877691]; WDR5 (IntAct/DIP/BioGRID) [PMID 20080758]; WDR82 (BioGRID) [PMID 26519536]; WRNIP1 (BioGRID) [PMID 29053956]; YKT6 (BioGRID) [PMID 32877691]; YOD1 (BioGRID) [PMID 30952814]; ZC3H12A (BioGRID) [PMID 29920243]; ZC3HAV1 (BioGRID) [PMID 32877691]; ZDHHC4 (BioGRID) [PMID 33961781].
MAVS interacts with ZFPL1 (BioGRID) [PMID 34079125]; ZRANB1 (BioGRID) [PMID 35944360].
MAVS is in a complex with TRAF3 (IntAct) [PMID 14681455, 21200404, 25847972].